GO term: regulation of triglyceride metabolic process
Species: Gallus gallus
Database: Gene Ontology annotations
Description: Any process that modulates the frequency, rate or extent of the chemical reactions and pathways involving triglyceride, any triester of glycerol.
Identifier: GO:0090207
Parent terms: is a regulation of lipid metabolic process
Regulates: regulates triglyceride metabolic process
Child terms with annotated genes: regulation of triglyceride biosynthetic process (6); regulation of triglyceride catabolic process (9); positive regulation of triglyceride metabolic process (8); negative regulation of triglyceride metabolic process (6)
Aspect: biological process
Evidence codes: IEA electronic annotation

Genes annotated directly (1):
- GNB3 (G protein subunit beta 3): involved in, IEA

Further genes annotated to more specific terms (15):
- SREBF1 (sterol regulatory element binding transcription factor 1)
- PNPLA3 (patatin like phospholipase domain containing 3)
- APOA4 (apolipoprotein A4)
- APOC3 (apolipoprotein C3)
- DAGLB (diacylglycerol lipase beta)
- SIRT1 (sirtuin 1)
- PLIN1 (perilipin 1)
- PAK4 (p21 (RAC1) activated kinase 4)
- SIK1 (salt inducible kinase 1)
- NR1H3 (nuclear receptor subfamily 1 group H member 3)
- A0A8V0X8L8
- APOA5 (apolipoprotein A5)
- ABHD4 (abhydrolase domain containing 4)
- SCARB1 (scavenger receptor class B member 1)
- SORL1 (sortilin related receptor 1)
